inositol catabolic process
Xenopus tropicalis, Gene Ontology annotations

The chemical reactions and pathways resulting in the breakdown of inositol, 1,2,3,4,5,6-cyclohexanehexol, a growth factor for animals and microorganisms.

Identifier: GO:0019310
Synonyms: inositol breakdown; inositol catabolism; inositol degradation; vitamin Bh catabolic process; vitamin Bh catabolism
Parent terms: is a inositol metabolic process; is a polyol catabolic process
Aspect: biological process
Evidence codes: IBA biological aspect of ancestor; IEA electronic annotation

Genes annotated directly (1):
- miox (myo-inositol oxygenase): acts upstream of or within, IEA | involved in, IBA
